GO term: GET complex
Species: Xenopus tropicalis
Database: Gene Ontology annotations
Description: An endoplasmic reticulum protein-containing complex that is conserved in eukaryotics and that mediates the insertion of tail-anchored proteins into the ER membrane. In yeast, includes Get1p, Get2p and Get3p proteins.
Identifier: GO:0043529
Parent terms: is a endoplasmic reticulum protein-containing complex
Aspect: cellular component
Evidence codes: IBA biological aspect of ancestor

Genes annotated directly (2):
- camlg (calcium modulating ligand): part of, IBA
- get1 (guided entry of tail-anchored proteins factor 1): part of, IBA
